RLIM
Homo sapiens, miEAA, miRTarBase mature

microRNAs (100):
hsa-miR-100-5p, hsa-miR-106a-5p, hsa-miR-106b-5p, hsa-miR-10a-5p, hsa-miR-1250-3p, hsa-miR-1295b-5p, hsa-miR-130a-3p, hsa-miR-130b-3p, hsa-miR-1323, hsa-miR-136-5p, hsa-miR-142-5p, hsa-miR-15b-5p, hsa-miR-17-5p, hsa-miR-181a-5p, hsa-miR-181b-5p, hsa-miR-181c-5p, hsa-miR-181d-5p, hsa-miR-1827, hsa-miR-186-5p, hsa-miR-18a-5p, hsa-miR-18b-5p, hsa-miR-1910-3p, hsa-miR-1912-3p, hsa-miR-19a-3p, hsa-miR-19a-5p,
hsa-miR-19b-1-5p, hsa-miR-19b-2-5p, hsa-miR-19b-3p, hsa-miR-203a-3p, hsa-miR-2052, hsa-miR-20a-5p, hsa-miR-20b-5p, hsa-miR-214-3p, hsa-miR-2467-3p, hsa-miR-25-3p, hsa-miR-301a-3p, hsa-miR-301b-3p, hsa-miR-32-5p, hsa-miR-338-3p, hsa-miR-3609, hsa-miR-3619-5p, hsa-miR-363-3p, hsa-miR-3646, hsa-miR-3658, hsa-miR-3662, hsa-miR-3666, hsa-miR-367-3p, hsa-miR-3680-3p, hsa-miR-377-5p, hsa-miR-3912-5p,
hsa-miR-4257, hsa-miR-4262, hsa-miR-4274, hsa-miR-4275, hsa-miR-4291, hsa-miR-4295, hsa-miR-4307, hsa-miR-4310, hsa-miR-4470, hsa-miR-450b-5p, hsa-miR-4537, hsa-miR-454-3p, hsa-miR-455-3p, hsa-miR-4662a-3p, hsa-miR-4666b, hsa-miR-4696, hsa-miR-4735-3p, hsa-miR-4796-3p, hsa-miR-4803, hsa-miR-507, hsa-miR-518a-5p, hsa-miR-519a-3p, hsa-miR-519b-3p, hsa-miR-519c-3p, hsa-miR-519d-3p,
hsa-miR-526b-3p, hsa-miR-527, hsa-miR-544a, hsa-miR-548ah-5p, hsa-miR-548az-5p, hsa-miR-548o-3p, hsa-miR-548t-5p, hsa-miR-557, hsa-miR-5590-3p, hsa-miR-5702, hsa-miR-6086, hsa-miR-6499-3p, hsa-miR-6511a-5p, hsa-miR-6516-5p, hsa-miR-6715a-3p, hsa-miR-6807-5p, hsa-miR-7157-5p, hsa-miR-761, hsa-miR-767-5p, hsa-miR-7849-3p, hsa-miR-7977, hsa-miR-922, hsa-miR-92a-3p, hsa-miR-92b-3p, hsa-miR-93-5p
